# PMC5418865-12864 2017 3728 MOESM4 ESM.xlsx-PPAR sgnaling-PPAR Signaling PPARA

Organism: Homo sapiens
Source: Enrichr library Rummagene transcription factors
Set type: gene sets mined from supplementary tables of open-access papers
Resource: https://rummagene.com/

Genes (14):
- ACADL (acyl-CoA dehydrogenase long chain)
- ACADM (acyl-CoA dehydrogenase medium chain)
- ACOX3 (acyl-CoA oxidase 3, pristanoyl)
- ACSL1 (acyl-CoA synthetase long chain family member 1)
- ACSL6 (acyl-CoA synthetase long chain family member 6)
- ANGPTL4 (angiopoietin like 4)
- CYP7A1 (cytochrome P450 family 7 subfamily A member 1)
- DBI (diazepam binding inhibitor, acyl-CoA binding protein)
- FABP1 (fatty acid binding protein 1)
- FABP3 (fatty acid binding protein 3)
- FABP4 (fatty acid binding protein 4)
- FABP6 (fatty acid binding protein 6)
- FABP7 (fatty acid binding protein 7)
- PCK1 (phosphoenolpyruvate carboxykinase 1)

Study: PMC5418865
